autosomal recessive limb-girdle muscular dystrophy type 23
Xenopus laevis, Alliance of Genome Resources disease annotations

An autosomal recessive limb-girdle muscular dystrophy characterized by slowly progressive proximal muscle weakness primarily affecting the lower limbs and resulting in gait difficulties that has material basis in y homozygous or compound heterozygous mutation in the LAMA2 gene on chromosome 6q22.

Identifier: DOID:0061132
Synonyms: autosomal recessive limb-girdle muscular dystrophy 23; LGMDR23
Parent terms: is a autosomal recessive limb-girdle muscular dystrophy
Evidence codes: IEA electronic annotation

Associated genes (1):
- lama2.L (laminin subunit alpha 2 L homeolog): implicated via orthology, IEA based on LAMA2 (Hsa)
